Organism: Homo sapiens
Source: DrugCentral

Targets (266):
- STK11: pKd 7.42; kinase
- DYRK2: pKd 6.17; kinase
- SIK2: pKd 6.24; kinase
- PIP5K1A: pKd 5.27; kinase
- HCK: pKd 6.06; kinase
- TYRO3: pKd 7.31; kinase
- FGFR1: pKd 6.28; kinase
- CAMK2B: pKd 5.85; kinase
- PRKAA2: pKd 7.05; kinase
- MAST1: pKd 6.7; kinase
- BMPR1B: pKd 5.62; kinase
- STK16 (serine/threonine kinase 16): pKd 6.6; kinase
- EIF2AK2: pKd 6.17; kinase
- CHUK: pKd 6.28; kinase
- MAP3K9: pKd 5.47; kinase
- AKT2: pKd 5.57; kinase
- NTRK2: pKd 6.23; kinase
- MAP2K5: pKd 7.34; kinase
- NTRK1: pKd 7; kinase
- NTRK3: pKd 5.29; kinase
- MARK3 (microtubule affinity regulating kinase 3): pKd 6.39; kinase
- ULK2: pKd 7.89; kinase
- DYRK1A: pKd 6.7; kinase
- CDK16: pKd 6.89; kinase
- RIPK1: pKd 6.43; kinase
- YES1: pKd 6.92; kinase
- MAP3K4: pKd 5.48; kinase
- GRK7: pKd 6.74; kinase
- MAP3K2: pKd 7.24; kinase
- HUNK: pKd 6.3; kinase
- RPS6KA4: pKd 7.02; kinase
- FGFR2: pKd 6.28; kinase
- LATS1: pKd 6.2; kinase
- IGF1R: pKd 5.59; kinase
- TNIK: pKd 7.6; kinase
- RPS6KA6 (ribosomal protein S6 kinase A6): pKd 5.62; kinase
- FYN: pKd 6.28; kinase
- MAPK9: pKd 5.62; kinase
- EIF2AK4: pKd 6.74; kinase
- PAK6: pKd 5.62; kinase
- MARK1: pKd 5.92; kinase
- SRPK2: pKd 6.72; kinase
- ABL2: pKd 6; kinase
- SRPK1: pKd 6.6; kinase
- INSRR: pKd 6.37; kinase
- EPHB4: pKd 5.509; kinase
- DCLK2: pKd 5.57; kinase
- MYLK: pKd 7.64; kinase
- PKN2: pKd 5.89; kinase
- CDK18: pKd 5.77; kinase
- CLK2: pKd 7.7; kinase
- STK38: pKd 6.39; kinase
- MELK: pKd 6.46; kinase
- PRPF4: pKd 6.41; nuclear other
- MAP2K3: pKd 5.77; kinase
- NUAK1: pKd 7.32; kinase
- PRKCA: pKd 5.22; kinase
- ANKK1: pKd 6.51; kinase
- KCNH2: pIC50 6.3; ion channel
- CAMKK2: pKd 5.82; kinase
- MET: pKd 5.92; kinase
- PIP4K2B (phosphatidylinositol-5-phosphate 4-kinase type 2 beta): pKd 7.41; kinase
- PIM3 (Pim-3 proto-oncogene, serine/threonine kinase): pKd 5.62; kinase
- PDGFRB: inhibitor; mechanism of action; pKd 10.12; kinase
- DDR1: pKd 5.7; kinase
- STK25: pKd 6.54; kinase
- CSNK1A1: pKd 7; kinase
- ERN1: pKd 6.22; kinase
- STK24 (serine/threonine kinase 24): pKd 7.2; kinase
- NUAK2 (NUAK family kinase 2): pKd 6.82; kinase
- CDK17: pKd 5.92; kinase
- PRKAA1: pKd 7.72; kinase
- PHKG1: pKd 8.26; kinase
- RPS6KB1: pKd 7.32; kinase
- CSNK1E: pKd 7.89; kinase
- MAP2K4: pKd 6.15; kinase
- MAP3K19: pKd 7.77; kinase
- IRAK1: pKd 7.85; kinase
- FLT4: inhibitor; mechanism of action; pKi 7.77; kinase
- GRK4: pKd 6.85; kinase
- STK26: pKd 6.47; kinase
- CSNK1G2 (casein kinase 1 gamma 2): pKd 6.96; kinase
- ULK1: pKd 7.64; kinase
- MYLK4: pKd 7.82; kinase
- LCK (LCK proto-oncogene, Src family tyrosine kinase): pKd 6.64; kinase
- EPHA6: pKd 6.02; kinase
- NEK2 (NIMA related kinase 2): pKd 6.3; kinase
- TAOK1 (TAO kinase 1): pKd 6.05; kinase
- HIPK3: pKd 7.39; kinase
- AXL (AXL receptor tyrosine kinase): pKd 8.05; kinase
- CDK7: pKd 6.48; kinase
- MAP4K5: pKd 7.39; kinase
- CSNK1G3: pKd 6.62; kinase
- JAK3: pKd 5.92; kinase
- RIOK3: pKd 5.42; kinase
- RPS6KA2: pKd 7.77; kinase
- FRK: pKd 6.28; kinase
- EPHB1: pKd 6.32; kinase
- CSNK1G1: pKd 6.03; kinase
- TIE1: pKd 5.41; kinase
- AURKC: pKd 6.66; kinase
- PAK4: pKd 5.64; kinase
- EPHA5: pKd 5.92; kinase
- TLK2: pKd 6.48; kinase
- CDK4: pKd 5.7; kinase
- SLK: pKd 7.25; kinase
- STK10: pKd 7.72; kinase
- CAMK2G: pKd 6.36; kinase
- IKBKE: pKd 6.21; kinase
- HIPK4: pKd 6.8; kinase
- HIPK1: pKd 7.26; kinase
- SIK1: pKd 5.49; kinase
- LTK: pKd 5.74; kinase
- MYO3A: pKd 5.51; kinase
- MAP2K6: pKd 5.28; kinase
- RIOK2 (RIO kinase 2): pKd 7.31; kinase
- PAK5 (p21 (RAC1) activated kinase 5): pKd 6.19; kinase
- DAPK2: pKd 6.82; kinase
- FGFR3: pKd 6.54; kinase
- SGK3: pKd 6.66; kinase
- PIM2: pKd 5.3; kinase
- CAMKK1: pKd 6.38; kinase
- MAP4K4: pKd 6.85; kinase
- AURKB: pKd 6.42; kinase
- KDR: inhibitor; mechanism of action; pKd 9.7; kinase
- TNKS2: pKd 5.05; enzyme
- JAK2: pKd 6.39; kinase
- CLK1: pKd 7.66; kinase
- PRKD1 (protein kinase D1): pKd 6.51; kinase
- PAK3: pKd 7.8; kinase
- SBK3: pKd 5.72; kinase
- STK3: pKd 7.25; kinase
- MYLK3: pKd 7.64; kinase
- JAK1: pKd 8.05; kinase
- PRKCQ (protein kinase C theta): pKd 5.37; kinase
- EPHA3 (EPH receptor A3): pKd 5.68; kinase
- STK17B (serine/threonine kinase 17b): pKd 6.96; kinase
- ACHE: pIC50 5.23; enzyme
- SBK1: pKd 6.7; kinase
- FGR: pKd 6.57; kinase
- MAP3K13: pKd 7.02; kinase
- PTK2: pKd 6.36; kinase
- CDK14: pKd 6.57; kinase
- BLK: pKd 7.19; kinase
- PDGFRA: inhibitor; mechanism of action; pIC50 6.959; kinase
- LATS2: pKd 6.34; kinase
- CAMK1: pKd 6.01; kinase
- FLT3: inhibitor; mechanism of action; pKd 9.66; kinase
- MKNK2: pKd 5.24; kinase
- RPS6KA1: pKd 7.02; kinase
- STK39: pKd 6.85; kinase
- STK35: pKd 5.89; kinase
- MAP3K15: pKd 5.89; kinase
- EGFR: pKd 6.07; kinase
- TYK2: pKd 6.44; kinase
- ROCK1: pKd 6.34; kinase
- SLC22A1: pIC50 5.21; transporter
- PTK6: pKd 5.34; kinase
- CDKL2: pKd 5.96; kinase
- MAPK10: pKd 5.37; kinase
- DDR2: pKd 5.54; kinase
- MAP3K11 (mitogen-activated protein kinase kinase kinase 11): pKd 5.89; kinase
- PIK3CA: pIC50 4.96; kinase
- IRAK4: pKd 7.18; kinase
- MAP3K3: pKd 6.66; kinase
- DCLK3: pKd 6.96; kinase
- RIPK4: pKd 5.68; kinase
- FGFR4: pKd 5.68; kinase
- NIM1K: pKd 6.07; kinase
- WEE1: pKd 5.96; kinase
- MUSK: pKd 6.31; kinase
- CAMK2A: pKd 7.1; kinase
- MATK (megakaryocyte-associated tyrosine kinase): pKd 5.11; kinase
- DCLK1: pKd 6.43; kinase
- MAP4K1: pKd 7.8; kinase
- STK4: pKd 7.72; kinase
- OXSR1: pKd 6.28; kinase
- CHEK1: pKd 6.52; kinase
- MAP4K3: pKd 6.74; kinase
- LYN: pKd 6.57; kinase
- CILK1: pKd 6.33; kinase
- STK38L (serine/threonine kinase 38 like): pKd 6.01; kinase
- AAK1: pKd 7.96; kinase
- DLK1: pKd 7; unclassified
- MAP3K12: pKd 7; kinase
- CAMK1D: pKd 6.29; kinase
- DAPK3: pKd 7.66; kinase
- STK33: pKd 7.77; kinase
- GRK1: pKd 6.54; kinase
- PHKG2 (phosphorylase kinase catalytic subunit gamma 2): pKd 8.23; kinase
- DYRK1B: pKd 5.64; kinase
- SRC: pKd 5.68; kinase
- TTK: pKd 7.2; kinase
- DSTYK: pKd 5.89; kinase
- CIT: pKd 5.41; kinase
- BRSK1 (BR serine/threonine kinase 1): pKd 5.46; kinase
- CAMK4: pKd 6.05; kinase
- RIOK1: pKd 7.46; kinase
- CLK4: pKd 7.54; kinase
- EPHB6: pKd 6.07; kinase
- KIT: inhibitor; mechanism of action; pKd 9.68; kinase
- TBK1: pKd 6.92; kinase
- BRD9: pKd 4.77; unclassified
- RET (ret proto-oncogene): inhibitor; mechanism of action; pIC50 8.8; kinase
- SNRK: pKd 6.19; kinase
- MYO3B: pKd 5.35; kinase
- CHEK2: pKd 8.15; kinase
- MAP3K7: pKd 7.03; kinase
- PLK2: pKd 5.33; kinase
- RPS6KA5: pKd 7.77; kinase
- FES: pKd 6.02; kinase
- MERTK: pKd 7.59; kinase
- DAPK1: pKd 6.92; kinase
- IRAK3 (interleukin 1 receptor associated kinase 3): pKd 6.03; kinase
- INSR (insulin receptor): agonist; pKd 6.74; kinase
- MAP4K2: pKd 7.48; kinase
- FLT1: inhibitor; mechanism of action; pIC50 7.229; kinase
- ITK: pKd 7.89; kinase
- PIK3CG: pIC50 4.89; kinase
- PDPK1: pKd 5.46; kinase
- MAP2K2: pKd 6.96; kinase
- CAMK2D: pKd 6.38; kinase
- HIPK2: pKd 7.51; kinase
- ABL1: pKd 7.26; kinase
- TAOK3: pKd 6.68; kinase
- GAK: pKd 7.7; kinase
- TSSK1B: pKd 5.2; kinase
- RPS6KA3: pKd 7.26; kinase
- ULK3: pKd 7.38; kinase
- CSNK2A1: pKd 7.09; kinase
- CSNK2A2: pKd 6.8; kinase
- EPHA7: pKd 5.62; kinase
- BTK: pKd 5.68; kinase
- PRKD3: pKd 6.55; kinase
- ALK (ALK receptor tyrosine kinase): pKd 6.77; kinase
- PIK3CD: pIC50 4.92; kinase
- MARK2: pKd 6.51; kinase
- PLK4: pKd 6.72; kinase
- AURKA: pKd 5.77; kinase
- PRP4K: pKd 6.41; kinase
- PKN1: pKd 6.15; kinase
- LRRK2: pKd 7.12; kinase
- NEK7: pKd 5.39; kinase
- MINK1: pKd 7.54; kinase
- FER: pKd 5.96; kinase
- PTK2B (protein tyrosine kinase 2 beta): pKd 7.09; kinase
- MYLK2: pKd 7.31; kinase
- TLK1: pKd 6.13; kinase
- SRPK3: pKd 7.23; kinase
- CSNK1D: pKd 7.82; kinase
- MKNK1: pKd 5.41; kinase
- BRSK2 (BR serine/threonine kinase 2): pKd 5.96; kinase
- ROCK2: pKd 6.85; kinase
- CSNK1A1L: pKd 6.26; kinase
- CSF1R: inhibitor; mechanism of action; pKd 8.7; kinase
- STK17A: pKd 9; kinase
- PRKD2: pKd 6.42; kinase
- CAMK1G: pKd 6.36; kinase
- MARK4: pKd 5.44; kinase
- TNK1: pKd 6.17; kinase
- BMPR2: pKd 6.24; kinase
- TNK2 (tyrosine kinase non receptor 2): pKd 5.66; kinase
- CDK5: pKd 5.16; kinase
- MAP2K1: pKd 6.89; kinase
- MAPK7 (mitogen-activated protein kinase 7): pKd 5; kinase
- BMP2K: pKd 8.26; kinase

Compound: sunitinib
